Organism: Homo sapiens
Source: ChEA3 tissue library, prostate
Content: genes co-expressed with the factor in samples of this tissue

Co-expressed genes (300):
POU2AF2, HMX3, PSD2, HMX2, RGS21, HEPACAM2, TUBB2B, NOXO1, BMX, PIK3R5, RGS13, SPIB, CORO2B, DAZ2, OLIG1, IRAG2, IGHV5-78, LIN28B, AVIL, MATK, RP11-330H6.5, GUCA1A, KCNB2, TRPM5, GNG13,
DMRTB1, ALKAL1, ATP2A3, GNAT3, HLA-DPB2, CNR1, APOBEC1, MFNG, USP41P, IL17RB, OLIG2, MYBPC2, DRD5, DRD5P2, TLX3, DRD5P1, SH2D6, DGKI, CNPY1, ALOX5, AVPR2, LZTS1, RP11-529A4.12, HTR3E, RCOR2,
RBM38, BNIP5, KCNJ4, CH17-13I23.2, COL9A3, H1-9P, PRSS29P, DPYSL5, HCK, RSPO4, PLA2G4A, TSPAN12, ISM2, DAZ1, NKAIN1P1, CPB1, FADS2B, CHAT, HOXC5, UBE2QL1, CNTN6, PDCL2, MIR9-1HG, GFI1B, TAMALIN,
NCF4, RP11-118B18.3, TTYH1, NMU, SCN3A, BIK, ARHGAP4, MYCN, CRB3P1, CENPV, DPYSL3, OGDHL, CCL25, NRTN, TMEM108, RP11-546B8.6, HOXA2, CCNP, SMTNL2, UCP2, KCNIP4, HOXA4, PDE2A, HOXC10, TUBA1A,
SOX2, TMPRSS5, INSM1, ACTG1P22, OPCML, KCNH3, USH1C, PLCB2, ALPK3, ARNT2, NEUROG1, ASCL2, HOXC11, GRIK2, RAB33A, UBTFL1, ARHGEF19, CLPSL2, OLFM3, REC8, RP11-345F18.1, ZNF804A, NUS1P2, CORO7, C6orf15,
SERPINF2, RP5-1187M17.10, TNFSF8, INTS6L, C7orf33, RP11-358N4.3, HSPA2, RP11-540B6.2, ACTL8, ESX1, LANCL3, OR13A1, LIMD2, CRYBB1, OVOL3, TAGLN3, CSK, SULT4A1, CBFA2T3, DIRAS2, DNAI2, RBFOX1, DAZ4, ST6GALNAC5, PLEKHJ1,
YWHABP1, RP11-313C15.2, CALHM1, SPSB4, PLEKHG7, TRIM53AP, DCLK2, ABCB9, IGHVII-60-1, SLC18A3, GPC2, CENPUP2, SAP25, AC006539.2, VAV1, LINGO1, MSRB1P1, CTD-2545M3.6, PROX1, LRRC56, KCNH2, RP11-448K10.1, DLL3, CERK, GAS7,
WSCD1, MT3, RP11-540B6.3, CORO1A, ENO3, PROM1, AGRP, CBLN1, CEACAM19, GOLGA7B, MRPS35P3, RASSF6, HOXC4, TLR9, VMA22, HERC2P10, KLHDC7A, MORC1, IGKV3D-7, KCNG2, ANO2, HAUS1P3, IL33, COXFA4L2, CNIH2,
ACTG1P18, CARMIL3, ME3, VWDE, ALLC, PIMREG, RP11-165D20.1, ANXA1, IMP4, RP9P, CXXC5, TAS1R3, DGKZ, RPL34P17, CASP6, HOXA1, MACROH2A2, GAB2, OR7E83P, CMAHP, CSF2RB, FAT3, HCN4, PLPP2, PCBP4,
HAP1, RP11-331N16.1, SYK, CLEC17A, CPSF4L, ADAM1A, RP11-83M16.4, APBA2, AC018641.7, TMSB4XP8, OLIG3, SPINDOC, IGLV7-35, PLD6, TSPAN32, AP000349.1, AP000349.2, SRL, B4GALNT4, C16orf86, PSMB8, STAC3, AB019438.66, RP11-834C11.12, GLP1R,
TSPOAP1, AKR1B1, PTGS1, ARMCX2, SNAI1, TMEM74B, CLIC5, RP11-364B14.3, ARL9, TCP11X2, HOXA3, RP11-616M22.9, PAK3, IGSF9, NHLH2, CYP3A7, CCNJ, TMPRSS6, RGS14, RP11-481A20.8, RP4-738P11.4, RP11-763B22.7, RP1-302G2.5, COL2A1, SOX8,
ZNF428, PRR15, RP11-326I11.1, C1orf198, LRRC10B, RAB11FIP4, PAFAH1B3, RP5-875O13.7, NAALADL1, PALD1, SVOPL, QPRT, KCNQ4, CSRP2, B4GALT5, PLXNA2, RASAL1, TLX1, COL25A1, LZTS2, ZFTA, SALL2, TAS2R2, KLK12, STK11IP

Transcription factor: POU2F3 (POU class 2 homeobox 3)
